dolichyl pyrophosphate Glc1Man9GlcNAc2 alpha-1,3-glucosyltransferase activity
Mus musculus, Gene Ontology annotations

Catalysis of the addition of the second glucose residue to the lipid-linked oligosaccharide precursor for N-linked glycosylation; the transfer of glucose from dolichyl phosphate glucose (Dol-P-Glc) on to the lipid-linked oligosaccharide Glc(1)Man(9)GlcNAc(2)-PP-Dol.

Identifier: GO:0042283
Synonyms: dolichyl-P-Glc:Glc1Man9GlcNAc2-PP-dolichyl glucosyltransferase activity
Parent terms: is a dolichyl-phosphate-glucose-glycolipid alpha-glucosyltransferase activity
Aspect: molecular function
Evidence codes: IBA biological aspect of ancestor; IEA electronic annotation; ISO sequence orthology; ISS sequence or structural similarity

Genes annotated directly (1):
- Alg8 (ALG8 alpha-1,3-glucosyltransferase): enables, IEA; ISS; IBA; ISO
